# tRNA (adenine) methyltransferase activity

Organism: Gallus gallus
Source: Gene Ontology annotations
Aspect: molecular function
Evidence codes: IEA electronic annotation

Catalysis of the reaction: S-adenosyl-L-methionine + tRNA = S-adenosyl-L-homocysteine + tRNA containing methyladenine.

Genes annotated directly (1):
- TRMT61B (tRNA methyltransferase 61B): enables, IEA

Further genes annotated to more specific terms (3):
TRMT10C, TRMT13, TRMT61A

Identifier: GO:0016426
Parent terms: is a tRNA methyltransferase activity; is a S-adenosylmethionine-dependent methyltransferase activity
Child terms with annotated genes: tRNA (cytidine(4)/adenine(4)-2'-O-ribose)-methyltransferase activity (1); tRNA (adenine(9)-N1)-methyltransferase activity (1); tRNA (adenine(58)-N1)-methyltransferase activity (2)
